primary autosomal recessive microcephaly 23
Saccharomyces cerevisiae S288C, Alliance of Genome Resources disease annotations

A primary autosomal recessive microcephaly that has material basis in homozygous mutation in the NCAPH gene on chromosome 2q11.

Identifier: DOID:0051034
Synonyms: MCPH23
Parent terms: is a autosomal recessive primary microcephaly
Evidence codes: IEA electronic annotation

Associated genes (1):
- BRN1 (condensin subunit BRN1): implicated via orthology, IEA based on NCAPH (Hsa)
